Organism: Homo sapiens
Source: ChEA3 tissue library, ovary
Content: genes co-expressed with the factor in samples of this tissue

Co-expressed genes (300):
NKX6-3, SPNS2, SCIN, OGFRL1, ATP5PBP2, FAM47B, OTUB2, MSX2, DMRTA2, GALNT14, DNER, BARX1, HAVCR1, NDUFB4P8, KLHL13, RPL7AP28, EREG, ADGRG6, SRGN, FIBCD1, BICC1, ADAM21, C12orf75, ADAM9, AKR1B1,
IGFBP7, OPN3, NPNT, ACO1, NALF1, ACOT9, FAT1, NPPC, AC010970.2, SNX10, PURG, ITGB1, UBASH3B, KCNIP1, POU3F2, CRIM1, FXYD2, PAQR5, SLC39A10, GLRB, CDKN1A, GALNT11, RELN, PLCXD2, HOXA10,
HKDC1, SPNS3, RP11-402G3.3, ACBD5, GLS, COL4A1, AP1S2, BMP6P1, SLC2A13, CRYZ, IKBIP, SMTNL2, NKX2-4, NPM2, PGAM1, CYTL1, IFNWP19, WSCD1, VSTM2B, TGFA, POU3F3, FXYD6-FXYD2, HSPA4L, HDGFP1, FAS,
TFAP2B, MICU1, TMEM178B, KIFBP, P3H2, ZNF816-ZNF321P, GAS2L3, SLC1A1, SH2D5, NF2, LAMA1, WWC2, NCOA4, LRATD2, SLC16A4, NQO1, CXCL5, AK5, TLL2, SEMA4F, IDE, RPL23AP10, PCDH20, EIF4A2P2, PON2,
FAM199X, LANCL1, RP11-427E4.1, TNFRSF10B, CNTNAP1, IQCJ-SCHIP1, TMEM233, MYOF, AC008427.2, RAB32, POGLUT2, ITGAV, SERP2, RAB9A, F2R, RPS15P9, EML1, IGLVV-58, TLCD4, MATCAP2, APP, HOXA9, CDC50A, GULP1, SFRP1,
VEZT, RNF182, TM2D2, GGT4P, ULBP2, TMED5, TUBB3, GDF15, SRP68P1, BDNF, CA5B, PFKFB3, HSBP1, SPRING1, P4HA1, PEG10, GDA, RDH10, GINM1, DPY19L1, SNX18P26, HMSD, BFSP1, TPM1, PVR,
CLTRN, SPAG1, RIMBP3C, RP11-111F5.2, HOXA10-HOXA9, EPAS1, COPS4, BNIP3, SLC16A6, ZNF702P, LL22NC03-30E12.13, APAF1, PRKAG2, PPIAL4C, IGLVIV-59, MTRNR2L1, PITX3, B4GAT1, EPDR1, MRC2, EDIL3, RGS20, LGALS1, DCPH1, AK4P3,
PRKAA2, GPX7, TRNP1, HPS5, GABARAPL1, NID2, LDHA, REEP3, SEC23A, SLC4A7, TNFRSF10D, UBTD1, PNMA2, CRYAB, RP1-169K13.3, SGPP1, GPRIN2, C1DP1, HMX2, PI4K2A, MINPP1, OPTN, LITAF, CEACAMP5, JPT2,
MINDY3, PRDX3, CEMIP2, QPCT, RHOB, MICU3, GLRX3, SSC4D, HOXA1, ALCAM, PPP2R5B, ATOSB, KATNAL1, TMEM50A, SEPTIN10, CD24, POFUT4, PTTG1IP, MEMO1P4, LOXL2, ABCA3, VAMP3, HOXA11, PAM, DDIT4,
FLRT3, MTMR6, SLC26A2, GCNT2P1, RPS6KA1, GLUD1, PTPRM, USH1C, NOG, CAV2, LAMB1, DNASE1L1, TAF13, DUSP3, VCAN, COMMD8, MGLL, EVA1A, RP11-413E6.11, UBA6, LACTB, DSE, CDKN2AIP, PFKP, HPSE,
SEMA3C, MTMR9, IL6, RPS27L, DPYSL2, SPP1, HACD3, AC007325.4, MCU, BIVM, RAB18, RANP1, ADGRE1, PDK4, HHAT, KLHL36, RP11-343C2.7, KCNH1, F2RL2, PLEKHA1, SEPTIN11, PADI3, CPOX, COQ2, NEK4P2,
NTN4, MYL12A, DKK3, SLC15A4, PROCR, TTBK2, NEBL, STC1, RGS5, KIAA0319L, FGF2, DRAM1, ENTPD7, PDGFC, RP11-520B13.8, HOXA5, APBB1IP, DNAJB14, ITGB3, MED28P1, TUSC3, KITLG, RHEBP3, PCYOX1, LDAF1

Transcription factor: SP9 (Sp9 transcription factor)
